Organism: Homo sapiens
Source: ChEA3 tissue library, upper GI
Content: genes co-expressed with the factor in samples of this tissue

Co-expressed genes (300):
MICALL1, RPS6KA4, ANKRD52, IRAK1, NACC1, ARTN, SLC7A1, DNAJC5, PLXNA1, MYBBP1A, LAMA5, ATP2A2, TMEM250, MTSS2, CELSR2, BNC1, NKX2-8, SH2D5, RP11-262H14.5, CAPN1, ELF4, PRRC2B, USP18, ARHGAP23, VDR,
RPL7A, COL17A1, ATP1A1, FASN, SACK1H, BTBD2, HOXC10, CDC25B, TSSK6, FERMT1, POLR2A, FAM53A, WNT3A, MMP14, KCNJ5-AS1, NDOR1, NUP210, ILRUN, SSTR5, CENPB, KLK6, SCD, EIF4G1, PADI3, ENTPD7,
FOXM1, ALG1L6P, EGFR, ITGB4, RP11-603B24.2, RAPGEF1, SLC7A8, UGT1A3, NDST1, VAX2, PAX7, ZC3H7B, HELZ2, CS, DUSP5P1, BLTP2, DAB2IP, ITGA6, GEMIN8P4, RP5-961K14.1, HMX1, NECTIN1, HOXD11, EWSR1, NEK2P4,
RAI1, G6PD, CNOT1, LHX3, RANGAP1, GJA3, SLC9A3P2, ABHD17AP4, KRT74, ULBP3, PKM, EMX1, TSSK5P, EIF3B, EIF4A1, FAM201B, LMNB1, RP11-5P18.10, SUMF2, HOXD12, NHSL3, RPL4, RFWD3, RP11-989E6.13, TIGD3,
ESPL1, ERF, SLC25A5P5, AGRN, GPC1, RP11-343C2.11, CCDC71, RP11-274B21.4, DLST, ADAR, TEX19, XRCC6P2, KRT5, ARF3, RP11-146E13.5, C1QL4, MTX1LP, KLF13, ANAPC2, SENP3, ALX4, RP11-565P22.6, YWHAG, KRT9, OR7C2,
SCRIB, SMG5, AMBRA1, LLGL1, PACSIN3, GOT2, TPD52L2, SRP9P1, TP53TG5, TLX1, EIF4G2, AL021546.6, YWHAZP2, HCFC1, AHCY, TKT, SLC3A2, YBX1, OAS3, IQCJ-SCHIP1, PLEC, SURF4, WNT7B, INCENP, TTLL12,
PRPS1P2, FIBCD1, PLK1, AC090945.1, EIF4H, LGALS3BP, CDH3, DEFB126, ESPNL, RP11-61N20.3, EIF5A, HNRNPA1P26, GTF2IP5, SAPCD2, NUP188, SACK1D, SREBF1, PDIA3, GARS1, IRX2-DT, H2BW1, ZNF768, KCNH4, PCNPP1, RP4-641G12.4,
ADGRG1, HNRNPA3P10, YBX1P2, MINK1, WNT10A, KREMEN1, ACACA, BST2, HOXC13, SCRN1, ANXA8, PSPHP1, POTEF, HSFX1, EN1, TVP23C-CDRT4, RP11-216L13.21, PKDREJ, SPR, LTBR, MYBL2, RCC2, HSPE1P3, AC018641.7, CRYBB2,
HIRA, CCDC187, SERPINB5, SLC25A5, BTBD16, HTR6, ESRP1, TGFB1, RP11-434D2.11, ANXA2P1, SSU72L5, NUDT4B, NUDT4P2, HOXD13, RP11-598P20.3, FPGS, MROH6, CCDC85C, UGT1A2P, CEP170B, HNRNPA3P12, RPS2, A4GALT, VAV2, JAG1,
RP11-540B6.2, RPL9P29, PPIAP9, NUTM2F, AJUBA, XPOT, HDGF, POM121, CTC-308K20.3, KLRG2, KRT8P14, FBXL19, SLC7A5, LMNA, SSU72L2, EEF1A1P16, TEKTIP1, SF3B3, INHA, POLD2P1, ADCY3, KLK14, NCR3LG1, RP11-500M8.7, ANKRD63,
MYOF, SETP14, GAPDHP38, FURIN, RANP1, AC005336.4, NCAPD2, B4GALT5, PPP1R26, CCT5, DAG1, PCNX3, CCT6A, P2RY2, MTCL2, ZNF572, AC078899.1, PXN, HNRNPA1P59, VOPP1, HMGA1P8, RAVER1, GTF2IP4, PFN1, SEPTIN9,
UBQLN4P1, ISG15, PKP1, ACTL8, GSR, PSPH, RP11-571M6.15, TDRD7, NGEF, U2AF2, TBC1D2, SBF1, TAS2R38, EFNA2, SRC, CAD, XRCC6P5, FZD6, TAOK2, BRAT1, RP11-651P23.4, RP3-323B6.1, HNRNPA1P8, XRCC6, EEF1A2

Transcription factor: RXRA (retinoid X receptor alpha)
